# spindle pole

Organism: Nakaseomyces glabratus CBS 138
Source: Gene Ontology annotations
Aspect: cellular component
Evidence codes: IEA electronic annotation

Either of the ends of a spindle, where spindle microtubules are organized; usually contains a microtubule organizing center and accessory molecules, spindle microtubules and astral microtubules.

Genes annotated directly (2):
- CAGL0I02464g: located in, IEA
- CAGL0L04136g: located in, IEA

Further genes annotated to more specific terms (4):
CAGL0C02453g CAGL0G06358g CAGL0J11638g KAR3

Identifier: GO:0000922
Parent terms: is a cellular anatomical structure; part of spindle
Child terms with annotated genes: polar microtubule (1); meiotic spindle pole (4); mitotic spindle pole (1)
